# PD231605

Organism: Homo sapiens
Source: Probes & Drugs

Targets (17):
- NFKB2 (nuclear factor kappa B subunit 2): biochemical pActivity 5.77
- SENP6 (SUMO specific peptidase 6): biochemical pActivity 4.72
- ALOX15 (arachidonate 15-lipoxygenase): biochemical pActivity 4.7
- MAPT (microtubule associated protein tau): biochemical pActivity 5.25
- MAPK1 (mitogen-activated protein kinase 1): biochemical pActivity 4.55
- NPC1 (NPC intracellular cholesterol transporter 1): biochemical pActivity 5.25
- RAB9A (RAB9A, member RAS oncogene family): biochemical pActivity 5.8
- NFKB1 (nuclear factor kappa B subunit 1): biochemical pActivity 5.77
- MEN1 (menin 1): biochemical pActivity 4.85
- TP53 (tumor protein p53): biochemical pActivity 4.9
- CASP3 (caspase 3): biochemical pActivity 4.52
- SMN1 (survival of motor neuron 1, telomeric): biochemical pActivity 5.55
- KMT2A (lysine methyltransferase 2A): biochemical pActivity 4.85
- SENP8 (SUMO peptidase family member, NEDD8 specific): biochemical pActivity 4.62
- RELA (RELA proto-oncogene, NF-kB subunit): biochemical pActivity 5.77
- SENP7 (SUMO specific peptidase 7): biochemical pActivity 5.06
- GAA (alpha glucosidase): biochemical pActivity 4.5
